Organism: Schizosaccharomyces pombe
Source: PomBase single-locus phenotype annotations

Genes whose perturbation gives this phenotype (1):
- cwh43 (glycosylceramide biosynthesis protein): cwh43-G753R (amino_acid_mutation, Not assayed or wild type, Other) PMID:30072439

Further genes annotated to more specific terms (1):
avt3

Phenotype: increased cellular glutamine level
A cell phenotype observed in the vegetative growth phase of the life cycle in which the amount of L-glutamine measured in a cell is higher than normal.
Identifier: FYPO:0006955
Synonyms: increased cellular glutamine level during vegetative growth; increased cellular L-glutamine level
Parent terms: is a increased level of substance in cell during vegetative growth
Child terms with annotated genes: increased vacuolar glutamine level (1)
